Organism: Candida albicans SC5314
Source: Gene Ontology annotations
Aspect: molecular function
Evidence codes: IEA electronic annotation

Genes annotated directly (1):
- ERG26 (sterol-4-alpha-carboxylate 3-dehydrogenase (decarboxylating)): enables, IEA

GO term: 3-beta-hydroxy-Delta5-steroid dehydrogenase (NAD+) activity
Catalysis of the reaction: a 3-beta-hydroxy-Delta(5)-steroid + NAD+ = a 3-oxo-Delta(5)-steroid + NADH + H+. Also acts on on 3-beta-hydroxypregn-5-en-20-one to form progesterone.
Identifier: GO:0003854
Synonyms: 3-beta-hydroxy-D5-steroid dehydrogenase activity
Parent terms: is a steroid dehydrogenase activity, acting on the CH-OH group of donors, NAD or NADP as acceptor
